Phenotype: resistance to bortezomib
Species: Schizosaccharomyces pombe
Database: PomBase single-locus phenotype annotations
Description: An increased chemical resistance phenotype observed in the vegetative growth phase of the life cycle in which cells grow in the presence of a higher concentration of bortezomib than normal.
Identifier: FYPO:0009032
Synonyms: resistance to bortezomib during vegetative growth; resistant to bortezomib
Parent terms: is a increased resistance to chemical during vegetative growth

Genes whose perturbation gives this phenotype (183):
- ltv1: ltv1delta (deletion, cell growth assay) PMID:37787768
- idh1: idh1delta (deletion, cell growth assay) PMID:37787768
- tas3: tas3delta (deletion, cell growth assay) PMID:37787768
- sal3: sal3delta (deletion, cell growth assay) PMID:37787768
- mug16: mug16delta (deletion, cell growth assay) PMID:34984977
- brl1: brl1delta (deletion, cell growth assay) PMID:37787768
- epr1: epr1delta (deletion, cell growth assay) PMID:37787768
- rrp8: rrp8delta (deletion, cell growth assay) PMID:37787768
- ago1: ago1delta (deletion, cell growth assay) PMID:37787768
- SPOM_SPAP8A3.07C: aro3delta (deletion, cell growth assay) PMID:37787768
- clr2: clr2delta (deletion, cell growth assay) PMID:37787768
- ubi1: ubi1delta (deletion, cell growth assay) PMID:37787768
- ptr2: ptr2delta (deletion, cell growth assay) PMID:37787768
- SPOM_SPAC688.03C: SPAC688.03cdelta (deletion, cell growth assay) PMID:34984977
- cox19: cox19delta (deletion, cell growth assay) PMID:37787768
- mix17: mix17delta (deletion, cell growth assay) PMID:37787768
- dsc3: dsc3delta (deletion, cell growth assay) PMID:37787768
- mug57: mug57delta (deletion, cell growth assay) PMID:37787768
- mug62: mug62delta (deletion, cell growth assay) PMID:34984977
- ecm33 (extracellular leucine-rich repeat domain, receptor L domain-like Ecm33): ecm33delta (deletion, cell growth assay) PMID:37787768
- prt1: prt1delta (deletion, cell growth assay) PMID:37787768
- dpe2: dpe2delta (deletion, cell growth assay) PMID:34984977
- alg5: alg5delta (deletion, cell growth assay) PMID:37787768
- hxk1: hxk1delta (deletion, cell growth assay) PMID:34984977
- mep33: mep33delta (deletion, cell growth assay) PMID:37787768
- sbh1: sbh1delta (deletion, cell growth assay) PMID:37787768
- snf5 (SWI/SNF complex subunit Snf5): snf5delta (deletion, cell growth assay) PMID:37787768
- ptc4: ptc4delta (deletion, cell growth assay) PMID:37787768
- gmh4: gmh4delta (deletion, cell growth assay) PMID:37787768
- tom7: tom7delta (deletion, cell growth assay) PMID:37787768
- SPOM_SPAC1327.01C (transcription factor): SPAC1327.01cdelta (deletion, cell growth assay) PMID:37787768
- ppr3: ppr3delta (deletion, cell growth assay) PMID:37787768
- ppk14: ppk14delta (deletion, cell growth assay) PMID:37787768
- tsc1: tsc1delta (deletion, cell growth assay) PMID:37787768
- nrl1: nrl1delta (deletion, cell growth assay) PMID:37787768
- smp4: smp4delta (deletion, cell growth assay) PMID:37787768
- cmt2: cmt2delta (deletion, cell growth assay) PMID:34984977
- SPOM_SPAC4G8.04: SPAC4G8.04delta (deletion, cell growth assay) PMID:37787768
- SPOM_SPBC18H10.05: SPBC18H10.05delta (deletion, cell growth assay) PMID:34984977
- atp10: atp10delta (deletion, cell growth assay) PMID:37787768
- sur2 (sphingosine hydroxylase/sphingolipid delta-4 desaturase Sur2): sur2delta (deletion, cell growth assay) PMID:37787768
- tif213: tif213delta (deletion, cell growth assay) PMID:34984977
- SPOM_SPNCRNA.189: SPNCRNA.189delta (deletion, cell growth assay) PMID:34984977
- npr2: npr2delta (deletion, cell growth assay) PMID:37787768
- adn3: adn3delta (deletion, cell growth assay) PMID:37787768
- rsc1: rsc1delta (deletion, cell growth assay) PMID:37787768
- SPOM_SPAC25A8.03C (uncharacterized protein): SPAC25A8.03cdelta (deletion, cell growth assay) PMID:34984977
- myo52: myo52delta (deletion, cell growth assay) PMID:37787768
- nop52: nop52delta (deletion, cell growth assay) PMID:37787768
- ade4: ade4delta (deletion, cell growth assay) PMID:37787768
- emc6: emc6delta (deletion, cell growth assay) PMID:37787768
- mde7 (RNA-binding protein Mde7): mde7delta (deletion, cell growth assay) PMID:34984977; mde7delta (deletion, cell growth assay) PMID:37787768
- SPOM_SPBC16A3.02C: SPBC16A3.02cdelta (deletion, cell growth assay) PMID:34984977
- ypt7: ypt7delta (deletion, cell growth assay) PMID:37787768
- rhp26: rhp26delta (deletion, cell growth assay) PMID:37787768
- SPOM_SPBC17A3.05C: SPBC17A3.05cdelta (deletion, cell growth assay) PMID:37787768
- SPOM_SPAC1705.02: SPAC1705.02delta (deletion, cell growth assay) PMID:34984977
- SPOM_SPAC23C4.09C (chaperonin-containing T-complex associated protein): SPAC23C4.09cdelta (deletion, cell growth assay) PMID:34984977
- cap1: cap1delta (deletion, cell growth assay) PMID:37787768
- ccq1: ccq1delta (deletion, cell growth assay) PMID:37787768
- chs1: chs1delta (deletion, cell growth assay) PMID:37787768
- mim1: mim1delta (deletion, cell growth assay) PMID:37787768
- dbr1: dbr1delta (deletion, cell growth assay) PMID:37787768
- prl9 (ncRNA): prl9delta (deletion, cell growth assay) PMID:34984977
- SPOM_SPCC1393.12: SPCC1393.12delta (deletion, cell growth assay) PMID:37787768
- gos1: gos1delta (deletion, cell growth assay) PMID:37787768
- rtf2: rtf2delta (deletion, cell growth assay) PMID:37787768
- SPOM_SPAC694.03: SPAC694.03delta (deletion, cell growth assay) PMID:37787768
- rps1402: rps1402delta (deletion, cell growth assay) PMID:37787768
- SPOM_SPBC16C6.01C: SPBC16C6.01cdelta (deletion, cell growth assay) PMID:34984977
- cox5: cox5delta (deletion, cell growth assay) PMID:37787768
- ubc8: ubc8delta (deletion, cell growth assay) PMID:37787768
- cid12: cid12delta (deletion, cell growth assay) PMID:37787768
- ptc2: ptc2delta (deletion, cell growth assay) PMID:37787768
- SPOM_SPBP19A11.02C: SPBP19A11.02cdelta (deletion, cell growth assay) PMID:37787768
- cmt1: cmt1delta (deletion, cell growth assay) PMID:34984977
- rud3: rud3delta (deletion, cell growth assay) PMID:37787768
- apm1: apm1delta (deletion, cell growth assay) PMID:37787768
- mug28: mug28delta (deletion, cell growth assay) PMID:37787768
- vrp1: vrp1delta (deletion, cell growth assay) PMID:37787768
- tip1: tip1delta (deletion, cell growth assay) PMID:37787768
- SPOM_SPAC11D3.15: oxp1delta (deletion, cell growth assay) PMID:37787768
- mex67: mex67delta (deletion, cell growth assay) PMID:37787768
- rps1502: rps1502delta (deletion, cell growth assay) PMID:37787768
- mrpl39 (mitochondrial ribosomal protein subunit bL33m): mrpl39delta (deletion, cell growth assay) PMID:34984977
- SPOM_SPBC21.03C: SPBC21.03cdelta (deletion, cell growth assay) PMID:34984977
- ura2: ura2delta (deletion, cell growth assay) PMID:37787768
- hut1: hut1delta (deletion, cell growth assay) PMID:37787768
- bot1: bot1delta (deletion, cell growth assay) PMID:37787768
- mso1: mso1delta (deletion, cell growth assay) PMID:37787768
- uro1 (uricase): uro1delta (deletion, cell growth assay) PMID:37787768
- hdd1 (metal-dependent HD domain-containing phosphohydrolase): hdd1delta (deletion, cell growth assay) PMID:34984977
- tup12: tup12delta (deletion, cell growth assay) PMID:37787768
- ker1: ker1delta (deletion, cell growth assay) PMID:37787768
- mug163: mug163delta (deletion, cell growth assay) PMID:34984977
- ppk30: ppk30delta (deletion, cell growth assay) PMID:37787768
- mus7: mus7delta (deletion, cell growth assay) PMID:37787768
- cpc2: cpc2delta (deletion, cell growth assay) PMID:37787768
- rei1: rei1delta (deletion, cell growth assay) PMID:37787768
- rad50: rad50delta (deletion, cell growth assay) PMID:37787768
- sey1 (GTP-binding protein Sey1): sey1delta (deletion, cell growth assay) PMID:37787768
- gsf1: gsf1delta (deletion, cell growth assay) PMID:37787768
- fmc1: fmc1delta (deletion, cell growth assay) PMID:37787768
- rps002: rps002delta (deletion, cell growth assay) PMID:37787768
- tsc2: tsc2delta (deletion, cell growth assay) PMID:37787768
- sds23: sds23delta (deletion, cell growth assay) PMID:37787768
- php2: php2delta (deletion, cell growth assay) PMID:34984977
- wss1: wss1delta (deletion, cell growth assay) PMID:37787768
- uvi15: uvi15delta (deletion, cell growth assay) PMID:34984977
- swd22: swd22delta (deletion, cell growth assay) PMID:37787768
- SPOM_SPAC607.02C: SPAC607.02cdelta (deletion, cell growth assay) PMID:37787768
- hpz2: hpz2delta (deletion, cell growth assay) PMID:37787768
- pph3: pph3delta (deletion, cell growth assay) PMID:37787768
- sep1: sep1delta (deletion, cell growth assay) PMID:37787768
- syt22: syt22delta (deletion, cell growth assay) PMID:37787768
- SPOM_SPAC977.03: SPAC977.03delta (deletion, cell growth assay) PMID:37787768
- rad2: rad2delta (deletion, cell growth assay) PMID:37787768
- SPOM_SPAC683.02C: SPAC683.02cdelta (deletion, cell growth assay) PMID:34984977
- eap1: eap1delta (deletion, cell growth assay) PMID:37787768
- cyp4: cyp4delta (deletion, cell growth assay) PMID:37787768
- ldb1: ldb1delta (deletion, cell growth assay) PMID:37787768
- mix23: mix23delta (deletion, cell growth assay) PMID:34984977
- SPOM_SPCC63.06: wdr89delta (deletion, cell growth assay) PMID:37787768
- svf1: svf1delta (deletion, cell growth assay) PMID:37787768
- dbl2: dbl2delta (deletion, cell growth assay) PMID:37787768
- git1: git1delta (deletion, cell growth assay) PMID:37787768
- SPOM_SPCC1322.09: SPCC1322.09delta (deletion, cell growth assay) PMID:37787768
- clr4: clr4delta (deletion, cell growth assay) PMID:37787768
- cdr1: cdr1delta (deletion, cell growth assay) PMID:37787768
- sre2: sre2delta (deletion, cell growth assay) PMID:37787768
- SPOM_SPAC18B11.11: SPAC18B11.11delta (deletion, cell growth assay) PMID:37787768
- pro1: pro1delta (deletion, cell growth assay) PMID:37787768
- set9: set9delta (deletion, cell growth assay) PMID:34984977
- psy2: psy2delta (deletion, cell growth assay) PMID:37787768
- arv1: arv1delta (deletion, cell growth assay) PMID:37787768
- gid7: gid7delta (deletion, cell growth assay) PMID:37787768
- SPOM_SPNCRNA.989: SPNCRNA.989delta (deletion, cell growth assay) PMID:34984977
- rpp201 (ribosomal protein P2): rpp201delta (deletion, cell growth assay) PMID:37787768
- SPOM_SPCC794.03: SPCC794.03delta (deletion, cell growth assay) PMID:34984977
- rpl4301: rpl4301delta (deletion, cell growth assay) PMID:37787768
- sdh2: sdh2delta (deletion, cell growth assay) PMID:34984977
- aut12: mon1delta (deletion, cell growth assay) PMID:34984977
- adn2: adn2delta (deletion, cell growth assay) PMID:37787768
- dpe1: dpe1delta (deletion, cell growth assay) PMID:34984977
- SPOM_SPAC513.04: SPAC513.04delta (deletion, cell growth assay) PMID:37787768
- cbp1: cbp1delta (deletion, cell growth assay) PMID:37787768
- vps1: vps1delta (deletion, cell growth assay) PMID:37787768
- SPOM_SPBC1703.13C: mir1delta (deletion, cell growth assay) PMID:37787768
- mcp6: mcp6delta (deletion, cell growth assay) PMID:37787768
- atp12: atp12delta (deletion, cell growth assay) PMID:37787768
- rps801: rps801delta (deletion, cell growth assay) PMID:37787768
- alg6: alg6delta (deletion, cell growth assay) PMID:37787768
- brc1 (BRCT domain protein Brc1): brc1delta (deletion, cell growth assay) PMID:37787768
- mfs3: mfs3delta (deletion, cell growth assay) PMID:37787768
- atp2: atp2delta (deletion, cell growth assay) PMID:37787768
- siw14: siw14delta (deletion, cell growth assay) PMID:37787768
- alg10: alg10delta (deletion, cell growth assay) PMID:37787768
- acb1: acb1delta (deletion, cell growth assay) PMID:37787768
- tea2: tea2delta (deletion, cell growth assay) PMID:37787768
- gdh2: gdh2delta (deletion, cell growth assay) PMID:37787768
- tsr401: tsr401delta (deletion, cell growth assay) PMID:37787768
- chp1: chp1delta (deletion, cell growth assay) PMID:37787768
- rpl2301: rpl2301delta (deletion, cell growth assay) PMID:37787768
- dhm2: dhm2delta (deletion, cell growth assay) PMID:37787768
- SPOM_SPCC24B10.18: SPCC24B10.18delta (deletion, cell growth assay) PMID:34984977
- mus81: mus81delta (deletion, cell growth assay) PMID:37787768
- SPOM_SPBPB10D8.07C: ssu4delta (deletion, cell growth assay) PMID:37787768
- SPOM_SPAC3G6.05: mpv17delta (deletion, cell growth assay) PMID:34984977
- moc3: moc3delta (deletion, cell growth assay) PMID:34984977
- est1: est1delta (deletion, cell growth assay) PMID:37787768
- alg8 (dolichyl glucosyltransferase Alg8): alg8delta (deletion, cell growth assay) PMID:37787768
- dre4: dre4delta (deletion, cell growth assay) PMID:37787768
- mpa1 (protein Mpa1): mpa1delta (deletion, cell growth assay) PMID:34984977
- dcd1: dcd1delta (deletion, cell growth assay) PMID:37787768
- flx1: flx1delta (deletion, cell growth assay) PMID:37787768
- SPOM_SPBP8B7.31: SPBP8B7.31delta (deletion, cell growth assay) PMID:34984977
- dcc1: dcc1delta (deletion, cell growth assay) PMID:37787768
- SPOM_SPAPB1A11.02: SPAPB1A11.02delta (deletion, cell growth assay) PMID:34984977
- pep3: pep3delta (deletion, cell growth assay) PMID:37787768
- rad24: rad24delta (deletion, cell growth assay) PMID:37787768
- ryh1: ryh1delta (deletion, cell growth assay) PMID:37787768
- nmd5: nmd5delta (deletion, cell growth assay) PMID:37787768
- SPOM_SPAC3C7.04: SPAC3C7.04delta (deletion, cell growth assay) PMID:37787768
